Organism: Arabidopsis thaliana
Source: Gene Ontology annotations
Aspect: biological process
Evidence codes: IBA biological aspect of ancestor; IMP mutant phenotype

Genes annotated directly (1):
- OWL1 (DNAJ heat shock N-terminal domain-containing protein): acts upstream of or within, IMP PMID:19808946 | involved in, IBA

Further genes annotated to more specific terms (1):
PHYA

GO term: response to very low light intensity stimulus
Any process that results in a change in state or activity of a cell or an organism (in terms of movement, secretion, enzyme production, gene expression, etc.) as a result of a very low light intensity stimulus. A very low light intensity stimulus is defined as a level of electromagnetic radiation below 0.001 mmol/m2/sec.
Identifier: GO:0055122
Parent terms: is a response to light intensity
Child terms with annotated genes: response to very low fluence red light stimulus (1)
